Factor: Crg-1 (Circadianly Regulated Gene)
Species: Drosophila melanogaster
Database: GTRD 18.06
Method: at least one ChIP-seq meta-cluster of the factor in the promoter, -1000 to +100 bp from the transcription start site

Bound genes (24):
- asRNA:CR45481 (antisense RNA:CR45481)
- bic (bicaudal)
- CG14606 (uncharacterized protein)
- CG16762 (uncharacterized protein)
- CG17574 (uncharacterized protein)
- CG2930 (uncharacterized protein)
- CG31886 (uncharacterized protein)
- CG3376 (uncharacterized protein)
- CG43121 (uncharacterized protein)
- CG6428 (uncharacterized protein)
- CG7943 (uncharacterized protein)
- eIF2Bbeta (eukaryotic translation initiation factor 2B subunit beta)
- fkh (fork head)
- InR (Insulin-like receptor)
- jp (junctophilin)
- lncRNA:CR31840 (long non-coding RNA:CR31840)
- lncRNA:CR43126 (long non-coding RNA:CR43126)
- lncRNA:CR44651 (long non-coding RNA:CR44651)
- ome (omega)
- RpL32 (Ribosomal protein L32)
- sp3 (spermathreecae)
- Toll-7 (Toll-7)
- Ugalt (UDP-galactose transporter)
- yin (yin)
